# NONMMUG033973

Organism: Mus musculus
Source: miEAA, NPInter mature

microRNAs (7):
- mmu-miR-1197-3p
- mmu-miR-205-5p
- mmu-miR-206-3p
- mmu-miR-22-3p
- mmu-miR-6901-5p
- mmu-miR-99a-5p
- mmu-miR-99b-5p
